Relations of Homo sapiens ANKFY1 in curated interaction databases, through Pathway Commons

ANKFY1 interacts with AATK (IntAct/BioGRID) [PMID 35384245]; ACTN4 (BioGRID) [PMID 34079125]; ALMS1 (BioGRID) [PMID 34079125]; ANKRD28 (IntAct/BioGRID) [PMID 23414517, 34079125]; ANKRD44 (BioGRID) [PMID 26186194]; AP1AR (BioGRID) [PMID 34079125]; AP5B1 (BioGRID) [PMID 33961781]; APOBEC3B (BioGRID) [PMID 34004371]; APPL2 (BioGRID) [PMID 34079125]; ARFGEF3 (BioGRID) [PMID 34079125]; ARHGAP1 (BioGRID) [PMID 34079125]; ARHGAP21 (BioGRID) [PMID 34079125]; ARHGAP23 (BioGRID) [PMID 32203420]; ARHGAP36 (BioGRID) [PMID 32203420]; ARHGAP39 (BioGRID) [PMID 32203420]; ARHGAP4 (BioGRID) [PMID 32203420]; ARHGEF12 (BioGRID) [PMID 34079125]; ARHGEF16 (IntAct/BioGRID) [PMID 32203420]; ARHGEF39 (BioGRID) [PMID 32203420]; ARL13B (BioGRID) [PMID 34079125]; ATG101 (IntAct/BioGRID) [PMID 20562859]; ATP13A3 (BioGRID) [PMID 34079125]; BLTP3B (BioGRID) [PMID 34079125]; BRAF (BioGRID) [PMID 34079125]; CAMSAP3 (IntAct/BioGRID) [PMID 26496610].
ANKFY1 interacts with CAV1 (BioGRID) [PMID 34079125]; CBFA2T2 (IntAct/DIP) [PMID 27281218]; CBFA2T3 (DIP) [PMID 27281218]; CBL (BioGRID) [PMID 34079125]; CC2D1A (BioGRID) [PMID 34079125]; CCAR2 (DIP) [PMID 27281218]; CCDC158 (BioGRID) [PMID 33961781]; CCDC183 (BioGRID) [PMID 26186194]; CCDC88A (DIP) [PMID 27281218]; CD274 (BioGRID) [PMID 36376293]; CDC23 (BioGRID) [PMID 34079125]; CDK3 (BioGRID) [PMID 36736316]; CEP152 (BioGRID) [PMID 34079125]; CFTR (IntAct) [PMID 36012204]; CGAS (BioGRID) [PMID 30471916]; CHMP4A (BioGRID) [PMID 35831314]; CLK1 (BioGRID) [PMID 26167880]; CPD (BioGRID) [PMID 34079125]; CPNE8 (BioGRID) [PMID 34079125]; CREB5 (BioGRID) [PMID 33961781]; CTBP1 (BioGRID) [PMID 36688959]; CUL3 (IntAct/BioGRID) [PMID 21145461, 29038302]; CUL4A (BioGRID) [PMID 32235678]; CYLD (BioGRID) [PMID 27591049]; DCTN1 (BioGRID) [PMID 35831314].
ANKFY1 interacts with DDA1 (IntAct/BioGRID) [PMID 20562859]; DEPDC1B (BioGRID) [PMID 34079125]; DIAPH1 (BioGRID) [PMID 34079125]; DLG5 (BioGRID) [PMID 34079125]; DLGAP5 (BioGRID) [PMID 34079125]; DOCK1 (BioGRID) [PMID 34079125]; DSC2 (BioGRID) [PMID 34079125]; DSG2 (BioGRID) [PMID 34079125]; DST (BioGRID) [PMID 35831314]; DVL1 (BioGRID) [PMID 34079125]; DVL2 (BioGRID) [PMID 34079125]; DVL3 (BioGRID) [PMID 34079125]; ECE1 (BioGRID) [PMID 34079125]; EEA1 (BioGRID) [PMID 34079125]; EGFR (BioGRID) [PMID 34761192]; EHD1 (IntAct/BioGRID) [PMID 22284051, 27189942, 34079125]; EHD3 (IntAct) [PMID 27189942]; EIF2S2 (BioGRID) [PMID 35831314]; EPHA2 (BioGRID) [PMID 34079125]; ERAL1 (IntAct/BioGRID) [PMID 26496610]; ESR2 (IntAct) [PMID 21182203]; EZH2 (BioGRID) [PMID 24457600]; FAM135A (BioGRID) [PMID 34079125]; FARP1 (BioGRID) [PMID 32203420]; FGFR1 (IntAct/BioGRID) [PMID 35384245].
ANKFY1 interacts with FLOT2 (BioGRID) [PMID 34079125]; GABARAP (IntAct/BioGRID) [PMID 20562859]; GABARAPL1 (IntAct) [PMID 20562859]; GABARAPL2 (IntAct) [PMID 20562859]; GCC2 (BioGRID) [PMID 34079125]; GGH (BioGRID) [PMID 33961781]; GOLGA4 (BioGRID) [PMID 34079125]; GPRC5A (BioGRID) [PMID 34079125]; GRK5 (BioGRID) [PMID 22952844]; HAPSTR1 (BioGRID) [PMID 35776542]; HDAC1 (BioGRID) [PMID 34709266]; HIF1AN (IntAct/BioGRID) [PMID 26972000, 28514442, 33961781]; HLA-A (BioGRID) [PMID 34079125]; IFI16 (BioGRID) [PMID 31665637]; IGF2R (BioGRID) [PMID 34079125]; INA (BioGRID) [PMID 34079125]; JMY (BioGRID) [PMID 34079125]; KDM1A (BioGRID) [PMID 34709266]; KDM6B (BioGRID) [PMID 30224337]; KIAA1549 (BioGRID) [PMID 34079125]; KIDINS220 (BioGRID) [PMID 34079125]; KIF11 (BioGRID) [PMID 34079125]; KIF15 (BioGRID) [PMID 34079125]; KIF16B (BioGRID) [PMID 34079125]; KIF1A (BioGRID) [PMID 34079125].
ANKFY1 interacts with LATS1 (BioGRID) [PMID 35941108]; LNPEP (BioGRID) [PMID 34079125]; LRP8 (BioGRID) [PMID 34079125]; LRRK2 (IntAct) [PMID 31046837]; MAGED2 (DIP) [PMID 27281218]; MAP1LC3B (IntAct/BioGRID) [PMID 20562859, 31006538]; MAP1LC3C (IntAct) [PMID 20562859]; MAP4K4 (BioGRID) [PMID 34079125]; MAPT (IntAct) [PMID 35063084]; MAST4 (BioGRID) [PMID 34079125]; MAX (DIP) [PMID 27281218]; MCF2L2 (IntAct/BioGRID) [PMID 32203420]; MEMO1 (BioGRID) [PMID 26186194]; MICALL1 (IntAct/BioGRID) [PMID 22284051]; MON2 (BioGRID) [PMID 22863883]; MPHOSPH9 (BioGRID) [PMID 34079125]; MUL1 (BioGRID) [PMID 28596240]; MYC (BioGRID) [PMID 29467282]; NEK2 (BioGRID) [PMID 29863498]; NEK4 (IntAct/BioGRID) [PMID 25798074]; NIPSNAP2 (IntAct/BioGRID) [PMID 20562859]; NR3C1 (BioGRID) [PMID 31182584]; NTRK1 (BioGRID) [PMID 25921289]; OCLN (BioGRID) [PMID 34079125]; PAGE4 (BioGRID) [PMID 32698014].
ANKFY1 interacts with PCLAF (BioGRID) [PMID 21628590]; PCNT (BioGRID) [PMID 34079125]; PFN1 (BioGRID) [PMID 34079125]; PHF21A (BioGRID) [PMID 34709266]; PIK3C2A (IntAct/BioGRID) [PMID 20562859]; PKN2 (BioGRID) [PMID 36736316]; PLEKHA4 (BioGRID) [PMID 31091453]; PLEKHG3 (BioGRID) [PMID 32203420]; PLEKHG7 (IntAct/BioGRID) [PMID 32203420]; PPP1R12B (BioGRID) [PMID 33961781]; PRDM14 (IntAct/DIP) [PMID 27281218]; PRKDC (DIP) [PMID 27281218]; PRKN (BioGRID) [PMID 35256949, 35509820]; PRMT1 (BioGRID) [PMID 34728620]; PTPN23 (BioGRID) [PMID 34079125, 34761192]; RAB5A (IntAct/DIP/BioGRID) [PMID 15328530, 24102721, 34079125]; RAB7A (BioGRID) [PMID 35831314]; RACGAP1 (BioGRID) [PMID 32203420]; RBSN (BioGRID) [PMID 34079125]; RC3H2 (BioGRID) [PMID 30209976]; RCOR1 (BioGRID) [PMID 34709266]; RHOD (BioGRID) [PMID 24102721]; RHOF (BioGRID) [PMID 24102721]; RNF2 (DIP) [PMID 27281218]; ROCK1 (BioGRID) [PMID 22863883].
ANKFY1 interacts with RPS6KC1 (BioGRID) [PMID 34079125]; RUFY1 (BioGRID) [PMID 34079125]; SAXO5 (IntAct/BioGRID) [PMID 28514442, 33961781]; SCAMP1 (BioGRID) [PMID 34079125]; SELENOF (BioGRID) [PMID 35831314]; SIPA1L2 (BioGRID) [PMID 34079125]; SLAIN2 (BioGRID) [PMID 34079125]; SLC12A2 (BioGRID) [PMID 34079125]; SLC19A1 (BioGRID) [PMID 34079125]; SLC30A4 (BioGRID) [PMID 34079125]; SLC38A1 (BioGRID) [PMID 34079125]; SLC38A2 (BioGRID) [PMID 34079125]; SLC3A2 (BioGRID) [PMID 34079125]; SLC6A15 (BioGRID) [PMID 34079125]; SMURF1 (BioGRID) [PMID 23184937]; SNAP23 (BioGRID) [PMID 34079125]; SNX1 (BioGRID) [PMID 35831314]; SNX2 (BioGRID) [PMID 34079125, 35831314]; SNX27 (BioGRID) [PMID 34315543, 35831314]; SNX29 (BioGRID) [PMID 34079125]; SNX3 (BioGRID) [PMID 34079125]; SNX5 (BioGRID) [PMID 34079125, 35831314]; SNX6 (BioGRID) [PMID 34079125, 35831314]; SNX9 (BioGRID) [PMID 34079125]; SPECC1 (BioGRID) [PMID 34079125].
ANKFY1 interacts with SPOPL (BioGRID) [PMID 33961781]; SPRY4 (BioGRID) [PMID 34079125]; SRPK2 (BioGRID) [PMID 26167880]; SSRP1 (BioGRID) [PMID 33961781]; STAT3 (DIP) [PMID 27281218]; STAU1 (BioGRID) [PMID 30948266]; STEAP3 (BioGRID) [PMID 34079125]; STIP1 (BioGRID) [PMID 33239621]; STK3 (BioGRID) [PMID 36736316]; STK4 (BioGRID) [PMID 36736316]; STX12 (BioGRID) [PMID 34079125]; STX6 (BioGRID) [PMID 34079125]; STX7 (BioGRID) [PMID 34079125]; STX8 (BioGRID) [PMID 34079125]; SYNJ1 (BioGRID) [PMID 34079125]; TBC1D5 (BioGRID) [PMID 35831314]; TBC1D8 (BioGRID) [PMID 34079125]; TBKBP1 (BioGRID) [PMID 34079125]; TFAP2A (BioGRID) [PMID 35831314]; TFRC (BioGRID) [PMID 34079125]; TIPRL (BioGRID) [PMID 35831314]; TLE2 (BioGRID) [PMID 37689310]; TNKS1BP1 (BioGRID) [PMID 34079125]; TRIM67 (BioGRID) [PMID 36215168]; TRIO (BioGRID) [PMID 34079125].
ANKFY1 interacts with TTC29 (BioGRID) [PMID 26186194]; UBE2M (BioGRID) [PMID 28581483]; UFL1 (BioGRID) [PMID 32807901]; USP32 (BioGRID) [PMID 33961781]; USPL1 (IntAct/BioGRID) [PMID 19615732]; VAMP2 (BioGRID) [PMID 34079125]; VAMP3 (BioGRID) [PMID 34079125]; VAMP4 (BioGRID) [PMID 34079125]; VAV1 (BioGRID) [PMID 32203420]; VIRMA (BioGRID) [PMID 29507755]; VPS26A (BioGRID) [PMID 22284051, 35831314]; VPS29 (BioGRID) [PMID 35831314]; VPS35 (IntAct/BioGRID) [PMID 22284051, 35831314]; VPS45 (BioGRID) [PMID 34079125]; VPS8 (BioGRID) [PMID 34079125]; WASHC2A (BioGRID) [PMID 22863883]; WASHC4 (BioGRID) [PMID 22863883]; WDR91 (BioGRID) [PMID 34079125]; XPO5 (BioGRID) [PMID 34079125]; YKT6 (BioGRID) [PMID 34079125]; ZBTB2 (DIP) [PMID 27281218]; ZC3HAV1 (BioGRID) [PMID 34079125]; ZFYVE16 (BioGRID) [PMID 34079125, 34761192]; ZFYVE9 (BioGRID) [PMID 34079125]; ZNF598 (BioGRID) [PMID 28685749].
ANKFY1 interacts with ZRANB1 (BioGRID) [PMID 35944360].